centrosomal corona
Homo sapiens, Gene Ontology annotations

An amorphous structure surrounding the core of the centrosome, from which microtubules are nucleated; contains gamma-tubulin.

Identifier: GO:0031592
Parent terms: is a cellular anatomical structure; part of centrosome
Aspect: cellular component
Evidence codes: IDA direct assay

Genes annotated directly (1):
- CLASP1 (cytoplasmic linker associated protein 1): located in, IDA PMID:16914514
